Organism: Homo sapiens
Source: Enrichr library Jensen COMPARTMENTS
Set type: proteins located in a subcellular compartment
Resource: http://compartments.jensenlab.org/

Genes (95):
- ACADM (acyl-CoA dehydrogenase medium chain)
- ACVR2B (activin A receptor type 2B)
- ADAMTS4 (ADAM metallopeptidase with thrombospondin type 1 motif 4)
- AFG2A (AAA ATPase AFG2A)
- AGPS (alkylglycerone phosphate synthase)
- ALB (albumin)
- ALDH18A1 (aldehyde dehydrogenase 18 family member A1)
- ALDH4A1 (aldehyde dehydrogenase 4 family member A1)
- AURKB (aurora kinase B)
- BCL10 (BCL10 immune signaling adaptor)
- C1S (complement C1s)
- C3 (complement C3)
- CAPN15 (calpain 15)
- CARD11 (caspase recruitment domain family member 11)
- CASP3 (caspase 3)
- CCL1 (C-C motif chemokine ligand 1)
- CCL16 (C-C motif chemokine ligand 16)
- CCL2 (C-C motif chemokine ligand 2)
- CD2AP (CD2 associated protein)
- CD300LF (CD300 molecule like family member f)
- CENPC (centromere protein C)
- CENPS (centromere protein S)
- CTNNBL1 (catenin beta like 1)
- CXCL8 (C-X-C motif chemokine ligand 8)
- CYLD (CYLD lysine 63 deubiquitinase)
- CYP2C19 (cytochrome P450 family 2 subfamily C member 19)
- CYP2D6 (cytochrome P450 family 2 subfamily D member 6 (gene/pseudogene))
- DAP (death associated protein)
- DSN1 (DSN1 component of MIS12 kinetochore complex)
- EBF1 (EBF transcription factor 1)
- EMP1 (epithelial membrane protein 1)
- ERF (ETS2 repressor factor)
- EXT2 (exostosin glycosyltransferase 2)
- F2 (coagulation factor II, thrombin)
- FEV (FEV transcription factor, ETS family member)
- FUT2 (fucosyltransferase 2 (H blood group))
- GNL2 (G protein nucleolar 2)
- GOPC (golgi associated PDZ and coiled-coil motif containing)
- HAS1 (hyaluronan synthase 1)
- HGD (homogentisate 1,2-dioxygenase)
- HSA-MIR-124-3P
- HSPB8 (heat shock protein family B (small) member 8)
- HTR1B (5-hydroxytryptamine receptor 1B)
- HTR1D (5-hydroxytryptamine receptor 1D)
- HTR2C (5-hydroxytryptamine receptor 2C)
- KIF2C (kinesin family member 2C)
- KNL1 (kinetochore scaffold 1)
- KNSTRN (kinetochore localized astrin (SPAG5) binding protein)
- LAMA3 (laminin subunit alpha 3)
- LYZ (lysozyme)
- MALT1 (MALT1 paracaspase)
- MAS1 (MAS1 proto-oncogene, G protein-coupled receptor)
- MNT (MAX network transcriptional repressor)
- MPZL1 (myelin protein zero like 1)
- MSC (musculin)
- MUC6 (mucin 6, oligomeric mucus/gel-forming (gene/pseudogene))
- NDC80 (NDC80 kinetochore complex component)
- NGDN (neuroguidin)
- NLE1 (notchless homolog 1)
- NMS (neuromedin S)
- NMU (neuromedin U)
- NMUR1 (neuromedin U receptor 1)
- NPL (N-acetylneuraminate pyruvate lyase)
- PAM (peptidylglycine alpha-amidating monooxygenase)
- PARTICL (promoter of MAT2A antisense radiation-induced circulating long non-coding RNA)
- PCLAF (PCNA clamp associated factor)
- PDLIM5 (PDZ and LIM domain 5)
- PDPK1 (3-phosphoinositide dependent protein kinase 1)
- PPP1CC (protein phosphatase 1 catalytic subunit gamma)
- PPP2CA (protein phosphatase 2 catalytic subunit alpha)
- PRB1 (proline rich protein BstNI subfamily 1)
- PRKCZ (protein kinase C zeta)
- PRODH (proline dehydrogenase 1)
- RRP8 (ribosomal RNA processing 8)
- SARM1 (sterile alpha and TIR motif containing 1)
- SCGB1D4 (secretoglobin family 1D member 4)
- SCN10A (sodium voltage-gated channel alpha subunit 10)
- SESN1 (sestrin 1)
- SESN2 (sestrin 2)
- SFTPD (surfactant protein D)
- SMS (spermine synthase)
- SPAM1 (sperm adhesion molecule 1)
- SPNS1 (SPNS lysolipid transporter 1, lysophospholipid)
- TADA3 (transcriptional adaptor 3)
- TAF8 (TATA-box binding protein associated factor 8)
- TEN1 (TEN1 subunit of CST complex)
- TENM2 (teneurin transmembrane protein 2)
- TMPO (thymopoietin)
- TNF (tumor necrosis factor)
- TP53 (tumor protein p53)
- TSLP (thymic stromal lymphopoietin)
- TSR1 (TSR1 ribosome maturation factor)
- ZC3H12D (zinc finger CCCH-type containing 12D)
- ZNF654 (zinc finger protein 654)
- ZWINT (ZW10 interacting kinetochore protein)

Gene set: NMS complex
